Kinase: BTK (Bruton tyrosine kinase)
Species: Homo sapiens
Database: KEA3, mentha library
Content: binding partners from mentha

Interacting proteins (86):
- RFTN1 (raftlin, lipid raft linker 1)
- EWSR1 (EWS RNA binding protein 1)
- JAK1 (Janus kinase 1)
- TTC9C (tetratricopeptide repeat domain 9C)
- ACTN1 (actinin alpha 1)
- IGHM (immunoglobulin heavy constant mu)
- TLR9 (toll like receptor 9)
- KRT5 (keratin 5)
- AR (androgen receptor)
- FCER1G (Fc epsilon receptor Ig)
- TWF1 (twinfilin actin binding protein 1)
- HSP90AA1 (heat shock protein 90 alpha family class A member 1)
- BTK (Bruton tyrosine kinase)
- TUBA4A (tubulin alpha 4a)
- RPS6KB1 (ribosomal protein S6 kinase B1)
- MRPS22 (mitochondrial ribosomal protein S22)
- CAV1 (caveolin 1)
- GRB2 (growth factor receptor bound protein 2)
- BCL2L11 (BCL2 like 11)
- ARID3A (AT-rich interaction domain 3A)
- VAV1 (vav guanine nucleotide exchange factor 1)
- TIRAP (TIR domain containing adaptor protein)
- GAPDH (glyceraldehyde-3-phosphate dehydrogenase)
- APP (amyloid beta precursor protein)
- TLR8 (toll like receptor 8)
- HCK (HCK proto-oncogene, Src family tyrosine kinase)
- MYD88 (MYD88 innate immune signal transduction adaptor)
- CORO1C (coronin 1C)
- RPS6KB2 (ribosomal protein S6 kinase B2)
- IRAK1 (interleukin 1 receptor associated kinase 1)
- SMURF1 (SMAD specific E3 ubiquitin protein ligase 1)
- PRKD1 (protein kinase D1)
- SPTA1 (spectrin alpha, erythrocytic 1)
- BLNK (B cell linker)
- KHDRBS1 (KH RNA binding domain containing, signal transduction associated 1)
- AURKA (aurora kinase A)
- SH3BP5 (SH3 domain binding protein 5)
- PLAU (plasminogen activator, urokinase)
- ANKRD54 (ankyrin repeat domain 54)
- MET (MET proto-oncogene, receptor tyrosine kinase)
- HADHA (hydroxyacyl-CoA dehydrogenase trifunctional multienzyme complex subunit alpha)
- DBN1 (drebrin 1)
- BECN1 (beclin 1)
- POTEKP (POTE ankyrin domain family member K, pseudogene)
- ARRB1 (arrestin beta 1)
- MEOX2 (mesenchyme homeobox 2)
- RPS3 (ribosomal protein S3)
- FASLG (Fas ligand)
- ARHGAP17 (Rho GTPase activating protein 17)
- SYK (spleen associated tyrosine kinase)
- FYN (FYN proto-oncogene, Src family tyrosine kinase)
- KATNB1 (katanin regulatory subunit B1)
- HSP90AB1 (heat shock protein 90 alpha family class B member 1)
- NDUFS1 (NADH:ubiquinone oxidoreductase core subunit S1)
- AFG3L2 (AFG3 like matrix AAA peptidase subunit 2)
- CBL (Cbl proto-oncogene)
- PIK3R3 (phosphoinositide-3-kinase regulatory subunit 3)
- SFPQ (splicing factor proline and glutamine rich)
- WAS (WASP actin nucleation promoting factor)
- PRKCQ (protein kinase C theta)
- MPP7 (MAGUK p55 scaffold protein 7)
- LYN (LYN proto-oncogene, Src family tyrosine kinase)
- PLCG2 (phospholipase C gamma 2)
- TLR6 (toll like receptor 6)
- MAP3K4 (mitogen-activated protein kinase kinase kinase 4)
- STAT5A (signal transducer and activator of transcription 5A)
- GTF2I (general transcription factor IIi)
- MYLK2 (myosin light chain kinase 2)
- FLNA (filamin A)
- PRKCB (protein kinase C beta)
- DDX3X (DEAD-box helicase 3 X-linked)
- TUBB4B (tubulin beta 4B class IVb)
- HRNR (hornerin)
- ACTA1 (actin alpha 1, skeletal muscle)
- GNAQ (G protein subunit alpha q)
- GNB1 (G protein subunit beta 1)
- CBLB (Cbl proto-oncogene B)
- ATP5F1A (ATP synthase F1 subunit alpha)
- ATP5F1B (ATP synthase F1 subunit beta)
- MED28 (mediator complex subunit 28)
- CDC37 (cell division cycle 37, HSP90 cochaperone)
- CD19 (CD19 molecule)
- GAB1 (GRB2 associated binding protein 1)
- EEF1A2 (eukaryotic translation elongation factor 1 alpha 2)
- TLR4 (toll like receptor 4)
- IBTK (inhibitor of Bruton tyrosine kinase)
